BLMH (Homo sapiens): relations recorded in curated interaction databases

BLMH interacts with AACS (BioGRID) [PMID 35831314]; AKTIP (BioGRID) [PMID 27512140]; ALDOC (BioGRID) [PMID 26344197]; ANLN (IntAct/BioGRID) [PMID 26496610]; ANXA2 (BioGRID) [PMID 24981860]; AP1M2 (BioGRID) [PMID 21163940]; APLP2 (IntAct) [PMID 32814053]; APP (IntAct/BioGRID/HPRD) [PMID 10973933, 11350084, 32814053]; ARG1 (BioGRID) [PMID 24981860]; ATL3 (IntAct/BioGRID) [PMID 26496610]; BAG6 (IntAct/BioGRID) [PMID 26496610]; BAP1 (BioGRID) [PMID 35446349]; BIRC3 (BioGRID) [PMID 30948266]; C12orf57 (BioGRID) [PMID 33961781]; CALM1 (BioGRID) [PMID 24981860]; CALM2 (BioGRID) [PMID 24981860]; CALM3 (BioGRID) [PMID 24981860]; CALML5 (BioGRID) [PMID 24981860]; CASP1 (IntAct) [PMID 32814053]; CASP14 (BioGRID) [PMID 24981860]; CASP4 (BioGRID) [PMID 35831314]; CCDC8 (BioGRID) [PMID 24711643]; CCNF (BioGRID) [PMID 33729478, 36114006]; CD274 (BioGRID) [PMID 32941674]; CD81 (IntAct) [PMID 32900848].
BLMH interacts with CDC42 (BioGRID) [PMID 31478661]; CDSN (BioGRID) [PMID 24981860]; CFTR (IntAct/BioGRID) [PMID 26618866]; CHMP4C (BioGRID) [PMID 31586073]; CLIC4 (BioGRID) [PMID 35831314]; COPS5 (IntAct/BioGRID) [PMID 21145461]; CTSD (BioGRID) [PMID 24981860]; CUL4B (IntAct/BioGRID) [PMID 21145461]; CYLD (BioGRID) [PMID 27591049]; CYP2C8 (IntAct/BioGRID) [PMID 21163940]; DBF4 (IntAct) [PMID 32814053]; DDX24 (BioGRID) [PMID 35864588]; DDX39B (BioGRID) [PMID 32989256]; DDX3X (BioGRID) [PMID 34445801]; DHX16 (BioGRID) [PMID 33961781]; DSC1 (BioGRID) [PMID 24981860]; DSG1 (BioGRID) [PMID 24981860]; DSP (BioGRID) [PMID 24981860]; ECSIT (IntAct/BioGRID) [PMID 21163940]; FANCD2 (BioGRID) [PMID 31180492]; FCF1 (BioGRID) [PMID 33961781]; FLG (BioGRID) [PMID 24981860]; G3BP1 (IntAct/BioGRID) [PMID 26496610]; G6PD (BioGRID) [PMID 26344197]; GABARAPL2 (IntAct) [PMID 20562859].
BLMH interacts with GORASP2 (BioGRID) [PMID 22863883]; GTF2A1 (BioGRID) [PMID 22863883]; HERC2 (BioGRID) [PMID 25476789]; HNRNPD (IntAct/BioGRID) [PMID 26496610]; HRAS (BioGRID) [PMID 30639242]; HSPA8 (BioGRID) [PMID 32687490]; IDI1 (BioGRID) [PMID 35271311]; IVL (BioGRID) [PMID 24981860]; JADE1 (IntAct/BioGRID) [PMID 24981860]; JUN (IntAct) [PMID 25609649]; KBTBD7 (IntAct/BioGRID/HPRD) [PMID 16189514]; KERA (IntAct/BioGRID) [PMID 28514442, 33961781]; KPLCE (BioGRID) [PMID 24981860]; KPRP (BioGRID) [PMID 24981860]; LIMK1 (IntAct/BioGRID) [PMID 26496610]; LOXL2 (BioGRID) [PMID 31409639]; LRP1 (IntAct) [PMID 32814053]; LRRK2 (IntAct) [PMID 31046837]; LYN (BioGRID) [PMID 33961781]; LZTFL1 (BioGRID) [PMID 22863883]; MALAT1 (BioGRID) [PMID 28973437]; MAPK8 (IntAct/BioGRID) [PMID 26496610]; MAPRE1 (IntAct/BioGRID) [PMID 26496610]; MAPT (IntAct) [PMID 35063084]; MAST1 (IntAct/BioGRID) [PMID 21163940].
BLMH interacts with MCM2 (BioGRID) [PMID 25963833]; METTL14 (IntAct/BioGRID) [PMID 29507755]; MYC (IntAct/BioGRID) [PMID 27107014, 29467282]; NEDD4 (IntAct/BioGRID) [PMID 24981860]; NFKB1 (IntAct) [PMID 25609649]; NTAQ1 (IntAct/BioGRID) [PMID 25416956, 31515488]; NUDT12 (IntAct/BioGRID) [PMID 25416956, 25910212, 26186194, 28514442, 31515488, 33961781]; NXF1 (IntAct/BioGRID) [PMID 32296183]; PCDHB15 (IntAct/BioGRID) [PMID 26496610]; PDPK1 (IntAct/BioGRID) [PMID 21900206]; PES1 (BioGRID) [PMID 22863883]; PGLS (IntAct/BioGRID) [PMID 32296183]; PKP1 (BioGRID) [PMID 24981860]; PML (BioGRID) [PMID 34795231]; PMVK (BioGRID) [PMID 35271311]; POF1B (BioGRID) [PMID 24981860]; PRKN (BioGRID) [PMID 35256949]; PTP4A1 (IntAct/BioGRID) [PMID 27880917]; RAP2A (BioGRID) [PMID 33961781]; RECQL4 (BioGRID) [PMID 29229926]; RNF32 (IntAct/BioGRID) [PMID 21163940]; RNF38 (BioGRID) [PMID 35568845]; RPL11 (BioGRID/HPRD) [PMID 10353821]; RPL29 (BioGRID/HPRD) [PMID 10353821]; RPS19BP1 (BioGRID) [PMID 33961781].
BLMH interacts with S100A14 (BioGRID) [PMID 24981860]; S100B (IntAct) [PMID 32814053]; SERPINB12 (BioGRID) [PMID 24981860]; SERPINB3 (BioGRID) [PMID 24981860]; SERPINB5 (BioGRID) [PMID 24981860]; SETD7 (IntAct/BioGRID) [PMID 24981860]; SFN (BioGRID) [PMID 24981860]; SGTB (IntAct/BioGRID) [PMID 26496610]; SH3GLB2 (BioGRID) [PMID 22863883]; SORT1 (IntAct/BioGRID) [PMID 26496610]; SYK (IntAct) [PMID 32814053]; SYNCRIP (IntAct/BioGRID) [PMID 26496610]; SYT1 (BioGRID) [PMID 33961781]; TAF15 (BioGRID) [PMID 29884807]; TGM3 (BioGRID) [PMID 24981860]; THUMPD1 (BioGRID) [PMID 35831314]; TKFC (BioGRID) [PMID 33961781]; TNIP1 (BioGRID) [PMID 36898370]; TNPO2 (IntAct/BioGRID) [PMID 32296183]; TNPO3 (IntAct/BioGRID) [PMID 32296183]; TRIM25 (BioGRID) [PMID 29117863]; TRIM47 (IntAct/BioGRID) [PMID 32296183]; TRIM67 (BioGRID) [PMID 36215168]; TRIO (IntAct/BioGRID/HPRD) [PMID 16169070]; UBE2I (BioGRID/HPRD) [PMID 9855622].
BLMH interacts with UBQLN2 (BioGRID) [PMID 30442662]; USP11 (BioGRID) [PMID 33567341]; USP53 (IntAct/BioGRID) [PMID 19615732]; USP7 (IntAct/BioGRID) [PMID 26496610]; UTP14A (IntAct) [PMID 32814053]; VPS29 (IntAct) [PMID 32814053]; WTAP (IntAct/BioGRID) [PMID 29507755]; YES1 (BioGRID) [PMID 33961781]; ZBTB1 (BioGRID) [PMID 24657165]; ZC3H18 (BioGRID) [PMID 29298432]; ZRANB1 (BioGRID) [PMID 35944360]; ZUP1 (BioGRID) [PMID 29563501].